# negative regulation of phosphatase activity

Organism: Rattus norvegicus
Source: Gene Ontology annotations
Aspect: biological process
Evidence codes: ISS sequence or structural similarity

Any process that decreases the rate or frequency of phosphatase activity. Phosphatases catalyze the hydrolysis of phosphoric monoesters, releasing inorganic phosphate.

Genes annotated directly (1):
- Chp1 (calcineurin-like EF-hand protein 1): involved in, ISS

Identifier: GO:0010923
Parent terms: is a regulation of phosphatase activity; is a negative regulation of dephosphorylation; is a negative regulation of hydrolase activity
